Organism: Drosophila melanogaster
Source: Alliance of Genome Resources disease annotations
Evidence codes: IEA electronic annotation

Associated genes (27):
- babo (baboon): implicated via orthology, IEA based on TGFBR1 (Hsa)
- Btnd (Biotinidase): marker via orthology, IEA based on VNN1 (Hsa)
- Got1 (Glutamate oxaloacetate transaminase 1): implicated via orthology, IEA based on GOT1 (Hsa)
- Rac2 (Rac2): marker via orthology, IEA based on RAC1 (Hsa)
- Rac1 (Rac1): marker via orthology, IEA based on RAC1 (Hsa)
- CG32750 (uncharacterized protein): marker via orthology, IEA based on VNN1 (Hsa)
- Psi (P-element somatic inhibitor): marker via orthology, IEA based on FUBP1 (Hsa)
- Hsc70-4 (Heat shock protein 70 cognate 4): marker via orthology, IEA based on HSPA8 (Hsa)
- Hsc70-1 (Heat shock protein 70 cognate 1): marker via orthology, IEA based on HSPA8 (Hsa)
- CG32751 (uncharacterized protein): marker via orthology, IEA based on VNN1 (Hsa)
- Ras85D (Ras oncogene at 85D): implicated, CEA (P{UAS-Ras85D(G12D).UAS-p53(shRNA)}unspecified|PBac{UAS-CycE() PMID:37378549; CEA (P{UAS-Ras85D.G23D.S}unspecified|P{UAS-Ras85D(G12D).UAS-p53(s) PMID:37378549
- Ptp10D (Protein tyrosine phosphatase 10D): marker via orthology, IEA based on PTPRB (Hsa)
- E2f1 (E2F transcription factor 1): marker via orthology, IEA based on E2F1 (Hsa) | implicated via orthology, IEA based on E2F1 (Hsa)
- Cdk4 (Cyclin-dependent kinase 4): marker via orthology, IEA based on CDK4 (Hsa)
- Smox (Smad on X): marker via orthology, IEA based on SMAD2 (Hsa)
- CycD (Cyclin D): implicated via orthology, IEA based on CCND1 (Hsa) | marker via orthology, IEA based on CCND1 (Hsa)
- vanin-like (vanin-like): marker via orthology, IEA based on VNN1 (Hsa)
- p53 (p53): implicated, CEA (P{UAS-Ras85D(G12D).UAS-p53(shRNA)}unspecified|PBac{UAS-CycE() PMID:37378549; CEA (P{UAS-Ras85D.G23D.S}unspecified|P{UAS-Ras85D(G12D).UAS-p53(s) PMID:37378549; CEC (P{UAS-Ras85D(G12D).UAS-p53(shRNA)}unspecified|PBac{UAS-CycE() PMID:37378549
- CG31482 (uncharacterized protein): marker via orthology, IEA based on GLIPR2 (Hsa)
- Ptp4E (Protein tyrosine phosphatase 4E): marker via orthology, IEA based on PTPRB (Hsa)
- Rala (Ras-like protein A): marker via orthology, IEA based on RALA (Hsa)
- Med (Medea): implicated, CEA (P{UAS-Ras85D(G12D).UAS-p53(shRNA)}unspecified|PBac{UAS-CycE() PMID:37378549; CEA (P{UAS-Ras85D.G23D.S}unspecified|P{UAS-Ras85D(G12D).UAS-p53(s) PMID:37378549; CEC (P{UAS-Ras85D(G12D).UAS-p53(shRNA)}unspecified|PBac{UAS-CycE() PMID:37378549
- CycE (Cyclin E): implicated, CEA (P{UAS-Ras85D(G12D).UAS-p53(shRNA)}unspecified|PBac{UAS-CycE() PMID:37378549; CEA (P{UAS-Ras85D.G23D.S}unspecified|P{UAS-Ras85D(G12D).UAS-p53(s) PMID:37378549; CEC (P{UAS-Ras85D(G12D).UAS-p53(shRNA)}unspecified|PBac{UAS-CycE() PMID:37378549
- Pld (Phospholipase D): marker via orthology, IEA based on PLD1 (Hsa)
- eEF5 (eukaryotic translation elongation factor 5): implicated via orthology, IEA based on HYP2 (Sce)
- Calr (Calreticulin): implicated via orthology, IEA based on CALR (Hsa)
- Pi3K21B (Pi3K21B): implicated via orthology, IEA based on PIK3R2 (Hsa)

Disease: pancreatic ductal adenocarcinoma
A pancreatic adenocarcinoma that derives from pancreatic duct cells.
Identifier: DOID:3498
Synonyms: ductal adenocarcinoma of the pancreas; pancreatic tubular adenocarcinoma; PDAC
Parent terms: is a pancreatic ductal carcinoma; is a pancreatic adenocarcinoma
